Organism: Drosophila melanogaster
Source: Gene Ontology annotations
Aspect: cellular component
Evidence codes: HDA high-throughput direct assay; IBA biological aspect of ancestor; IDA direct assay; IEA electronic annotation; ISS sequence or structural similarity; TAS traceable author statement

Genes annotated directly (138):
- 14-3-3epsilon (14-3-3epsilon): located in, HDA PMID:25294944
- Adk2 (Adenosine kinase 2): located in, HDA PMID:25294944
- Akr1B (Aldo-keto reductase 1B): located in, HDA PMID:25294944
- aop (anterior open): located in, HDA PMID:25294944
- Bacc (Bacchus): located in, IDA PMID:23142736
- baf (barrier to autointegration factor): located in, IDA PMID:15035436
- bdwf (bedwarfed): located in, IDA PMID:37047316
- bocks (bocksbeutel): located in, IDA PMID:15035436; IEA
- Bub3 (Bub3): is active in, IBA | located in, IDA PMID:9914369
- Cam (Calmodulin): located in, HDA PMID:25294944
- Caper (caper): located in, HDA PMID:25294944
- caz (cabeza): located in, IDA PMID:22724023; IDA PMID:24497576
- CBP (sarcoplasmic calcium-binding protein): located in, HDA PMID:25294944
- CCDC53 (Coiled-coil domain containing 53): located in, IDA PMID:32503943
- Cdk7 (Cyclin-dependent kinase 7): located in, IDA PMID:29065309
- CG10324 (uncharacterized protein): is active in, ISS
- CG10984 (uncharacterized protein): is active in, IBA | located in, HDA PMID:25294944
- CG11030 (uncharacterized protein): located in, HDA PMID:25294944
- CG11920 (uncharacterized protein): located in, HDA PMID:25294944; IEA
- CG11980 (uncharacterized protein): is active in, ISS
- CG14207 (uncharacterized protein): located in, HDA PMID:25294944
- CG14930 (uncharacterized protein): is active in, IDA PMID:39332828
- CG1603 (uncharacterized protein): located in, IDA PMID:38769058; IEA
- CG1785 (uncharacterized protein): located in, ISS; IEA
- CG1910 (uncharacterized protein): located in, HDA PMID:25294944
- CG32117 (uncharacterized protein): located in, IDA PMID:33001976
- CG4364 (uncharacterized protein): located in, ISS; IEA
- CG43740 (uncharacterized protein): located in, HDA PMID:25294944
- CG46385 (uncharacterized protein): located in, HDA PMID:25294944
- CG6340 (uncharacterized protein): located in, HDA PMID:25294944
- CG6345 (uncharacterized protein): is active in, ISS
- Chchd2 (Coiled-coil-helix-coiled-coil-helix domain containing 2): located in, HDA PMID:25294944
- Clic (Chloride intracellular channel): located in, HDA PMID:25294944
- coil (coilin): located in, IDA PMID:19158395; IEA
- Cp190 (Centrosomal protein 190kD): located in, IDA PMID:38769058; IEA
- CRAT (Carnitine O-Acetyl-Transferase): located in, HDA PMID:25294944
- Cse1 (Chromosome segregation 1): located in, HDA PMID:25294944
- CstF50 (Cleavage stimulation factor 50 kD subunit): located in, IDA PMID:19450530
- dap (dacapo): located in, HDA PMID:25294944
- dbe (dribble): located in, IDA PMID:11359931
- Dek (Dek): located in, HDA PMID:25294944
- Dif (Dorsal-related immunity factor): located in, TAS; IEA
- dind (diamond): located in, IDA PMID:30120539
- dl (dorsal): located in, TAS; IEA
- Dna2 (DNA replication helicase/nuclease 2): located in, ISS PMID:35205357
- Dpit47 (DNA polymerase interacting tpr containing protein of 47kD): located in, IDA PMID:11493638; IEA
- drk (downstream of receptor kinase): is active in, IBA | located in, HDA PMID:25294944
- Eaf (ELL-associated factor): located in, HDA PMID:25294944; ISS; IEA
- east (enhanced adult sensory threshold): located in, IDA PMID:10806477; IDA PMID:17476334
- eIF1A (eukaryotic translation initiation factor 1A): located in, HDA PMID:25294944
- emc (extra macrochaetae): located in, HDA PMID:25294944
- fabp (fatty acid binding protein): located in, HDA PMID:25294944
- FAM21 (Family with sequence similarity 21): located in, IDA PMID:32503943
- Fbl6 (F-box and leucine-rich repeat protein 6): located in, ISS PMID:18426905
- Fs(2)Ket (Female sterile (2) Ketel): located in, HDA PMID:25294944
- Gar1 (Gar1 ribonucleoprotein): located in, HDA PMID:25294944
- Gld2 (GLD2 poly(A) polymerase): located in, IDA PMID:18780789
- glec (gliolectin): located in, HDA PMID:25294944
- Hph (HIF prolyl hydroxylase): located in, IDA PMID:14960278
- Hrb27C (Heterogeneous nuclear ribonucleoprotein at 27C): located in, IDA PMID:1730753
- Hrb87F (Heterogeneous nuclear ribonucleoprotein at 87F): located in, IDA PMID:1730753
- Ipk2 (Inositol phosphate kinase 2): located in, IDA PMID:15322119
- Ipo9 (Importin 9): located in, IDA PMID:33632744
- kis (kismet): located in, HDA PMID:25294944
- lola (longitudinals lacking): located in, HDA PMID:25294944
- Mad1 (Mitotic arrest-deficient 1): located in, IDA PMID:18562695; IDA PMID:21511728
- mad2 (mad2): located in, IDA PMID:18562695
- Mapmodulin (mapmodulin): located in, HDA PMID:25294944
- mars (mars): located in, IDA PMID:15922738; IEA
- Mau2 (Mau2 sister chromatid cohesion factor): located in, ISS; IEA
- mbo (members only): located in, IDA PMID:20144761; IEA
- MED25 (Mediator complex subunit 25): located in, ISS PMID:11090137
- MED6 (Mediator complex subunit 6): located in, ISS PMID:11090137
- MEP-1 (MEP-1): located in, HDA PMID:25294944
- Mgtor (Megator): located in, HDA PMID:25294944
- Mnt (Mnt): located in, HDA PMID:25294944
- Moca-cyp (Moca-cyp): located in, HDA PMID:25294944; IEA
- msk (moleskin): located in, HDA PMID:25294944
- MTA1-like (Metastasis associated 1-like): is active in, IBA | located in, HDA PMID:25294944
- mts (microtubule star): located in, HDA PMID:25294944; TAS
- nclb (no child left behind): located in, IDA PMID:29065309; IEA
- nej (nejire): located in, HDA PMID:25294944
- Nlp (Nucleoplasmin): is active in, IBA | located in, HDA PMID:25294944
- Npl4 (Nuclear protein localization 4): located in, HDA PMID:25294944
- Ns2 (Nucleostemin 2): colocalizes with, IDA PMID:21821926
- nxf2 (nuclear RNA export factor 2): located in, IDA PMID:11780633; IEA
- Nxt1 (NTF2-related export protein 1): located in, IDA PMID:11780633
- Oda (Ornithine decarboxylase antizyme): located in, HDA PMID:25294944
- osa (osa): is active in, IBA | located in, HDA PMID:25294944
- PAPLA1 (Phosphatidic Acid Phospholipase A1): located in, HDA PMID:25294944
- Papss (PAPS synthetase): located in, HDA PMID:25294944
- Parg (Poly(ADP-ribose) glycohydrolase): located in, IDA PMID:16219773; IDA PMID:22242017; IEA
- pbl (pebble): located in, HDA PMID:25294944
- PIG-S (Phosphatidylinositol glycan anchor biosynthesis class S): located in, HDA PMID:25294944
- Pits (Protein interacting with Ttk69 and Sin3A): located in, HDA PMID:25294944
- piwi (P-element induced wimpy testis): located in, IDA PMID:10631171; IDA PMID:19541914; IEA
- PolD1 (DNA polymerase delta subunit 1): located in, IDA PMID:31100062; IEA
- PolD2 (DNA polymerase delta subunit 2): located in, IDA PMID:31100062; IEA
- PolD3 (DNA polymerase delta subunit 3): located in, IDA PMID:31100062; IEA
- Prosbeta5 (Proteasome beta5 subunit): located in, HDA PMID:25294944
- Rbfox1 (RNA-binding Fox protein 1): located in, HDA PMID:25294944
- Ref1 (RNA and export factor binding protein 1): located in, IDA PMID:16598038
- RnpS1 (RNA-binding protein S1): is active in, IBA | located in, HDA PMID:25294944
- RpL41 (Ribosomal protein L41): located in, HDA PMID:25294944
- RpLP0 (Ribosomal protein LP0): located in, IDA PMID:8932386
- rump (rumpelstiltskin): located in, HDA PMID:25294944
- S6k (Ribosomal protein S6 kinase): is active in, IBA | located in, HDA PMID:25294944
- Saf-B (Scaffold attachment factor B): located in, IDA PMID:20422039
- Sap130 (Sin3A-associated protein 130): located in, HDA PMID:25294944
- sbr (small bristles): located in, IDA PMID:11780633; IDA PMID:14729961; IDA PMID:16598038; IEA
- scny (scrawny): located in, HDA PMID:25294944
- Sec13 (Secretory 13): located in, IDA PMID:20144761; IEA
- SelR (Selenoprotein R): located in, HDA PMID:25294944
- seq (sequoia): located in, HDA PMID:25294944
- sgg (shaggy): located in, IDA PMID:19029800
- Sirt1 (Sirtuin 1): is active in, IBA | located in, IDA PMID:16219773
- skd (skuld): located in, HDA PMID:25294944
- sm (smooth): located in, HDA PMID:25294944
- Smr (Smrter): located in, HDA PMID:25294944
- snoRNA:Or-CD9a (ncRNA): located in, IDA PMID:17328797
- snoRNA:Or-CD9b (ncRNA): located in, IDA PMID:17328797
- Strump (Strumpellin): located in, IDA PMID:32503943
- stwl (stonewall): located in, HDA PMID:25294944
- stx (stuxnet): located in, HDA PMID:25294944
- su(sable) (suppressor of sable): is active in, IBA | located in, IDA PMID:9121479
- Su(var)2-10 (Suppressor of variegation 2-10): is active in, IBA | located in, IDA PMID:11390354; TAS
- SWIP (Strumpellin and WASH-interacting protein): located in, IDA PMID:32503943
- Taf1 (TBP-associated factor 1): located in, IDA PMID:17823958
- Targ1 (Terminal ADP-ribose protein glycohydrolase 1): is active in, IBA | located in, IEA
- Targ3 (Terminal ADP-ribose protein glycohydrolase 3): is active in, IBA | located in, IEA
- Tlk (Tousled-like kinase): located in, HDA PMID:25294944
- tsr (twinstar): located in, HDA PMID:25294944
- U2af50 (U2 small nuclear riboprotein auxiliary factor 50): located in, HDA PMID:25294944
- Unc-115a (Uncoordinated 115a): located in, HDA PMID:25294944
- Unc-115b (Uncoordinated 115b): located in, HDA PMID:25294944
- uno (univalents only): located in, IDA PMID:33001976
- wash (washout): located in, IDA PMID:32503943
- zld (zelda): located in, IDA PMID:16525017

Genes annotated directly: located in, TAS (76):
- Rpn2 (Regulatory particle non-ATPase 2)
- lgs (legless)
- Prosbeta4 (Proteasome beta4 subunit)
- rdx (roadkill)
- Gcn5 (Gcn5 acetyltransferase)
- Rpt3 (Regulatory particle triple-A ATPase 3)
- Dsp1 (Dorsal switch protein 1)
- Roc1b (Regulator of cullins 1b)
- N (Notch)
- Rpt1 (Regulatory particle triple-A ATPase 1)
- Rpn3 (Regulatory particle non-ATPase 3)
- Prosbeta3 (Proteasome beta3 subunit)
- Rel (Relish)
- pan (pangolin)
- Prosalpha6 (Proteasome alpha6 subunit)
- Sem1 (Suppressor of exocyst mutations 1)
- slmb (supernumerary limbs)
- Prosbeta6 (Proteasome beta6 subunit)
- Pp2A-29B (Protein phosphatase 2A at 29B)
- Rpn1 (Regulatory particle non-ATPase 1)
- Rpt2 (Regulatory particle triple-A ATPase 2)
- Uch-L5 (Ubiquitin carboxy-terminal hydrolase L5)
- kay (kayak)
- hth (homothorax)
- jet (jetlag)
- Ubi-p63E (Ubiquitin-63E)
- cwo (clockwork orange)
- tim (timeless)
- RpS27A (Ribosomal protein S27A)
- Prosbeta1 (Proteasome beta1 subunit)
- Rpt4 (Regulatory particle triple-A ATPase 4)
- Prosbeta7 (Proteasome beta7 subunit)
- Cul3 (Cullin 3)
- Prosalpha5 (Proteasome alpha5 subunit)
- yki (yorkie)
- cyc (cycle)
- tsh (teashirt)
- Clk (Clock)
- E2f1 (E2F transcription factor 1)
- Rpn5 (Regulatory particle non-ATPase 5)
- Prosbeta2 (Proteasome beta2 subunit)
- Su(H) (Suppressor of Hairless)
- HDAC1 (Histone deacetylase 1)
- Rpn9 (Regulatory particle non-ATPase 9)
- Stat92E (Signal-transducer and activator of transcription protein at 92E)
- Rpn10 (Regulatory particle non-ATPase 10)
- Prosalpha7 (Proteasome alpha7 subunit)
- Rpn6 (Regulatory particle non-ATPase 6)
- Rpn8 (Regulatory particle non-ATPase 8)
- per (period)
- gro (groucho)
- wdb (widerborst)
- ken (ken and barbie)
- arm (armadillo)
- cry (cryptochrome)
- Rpt5 (Regulatory particle triple-A ATPase 5)
- Rpn11 (Regulatory particle non-ATPase 11)
- Prosalpha4 (Proteasome alpha4 subunit)
- vri (vrille)
- Ptp61F (Protein tyrosine phosphatase 61F)
- Cka (Connector of kinase to AP-1)
- sd (scalloped)
- Rpn12 (Regulatory particle non-ATPase 12)
- ci (cubitus interruptus)
- mnd (minidiscs)
- Prosalpha2 (Proteasome alpha2 subunit)
- Usp14 (Ubiquitin specific protease 14)
- Prosalpha1 (Proteasome alpha1 subunit)
- dco (discs overgrown)
- Rpn7 (Regulatory particle non-ATPase 7)
- Rpt6 (Regulatory particle triple-A ATPase 6)
- pygo (pygopus)
- bsk (basket)
- Pdp1 (PAR-domain protein 1)
- Rbf (Retinoblastoma-family protein)
- Jra (Jun-related antigen)

Genes annotated directly: is active in, IBA (53):
aly, Arglu1, ash1, CG10053, CG10055, CG10321, CG10694, CG11164, CG12848, CG14618, CG15356, CG1620, CG30467, CG31076, CG31550, CG34334, CG42374, CG42391, CG43902, CG4751, CG7879, CG8679, CG9776, cocoon, Dfd,
dx, FANCI, flfl, fus, glo, Hexim, JIL-1, mbl, mei-P26, mip130, Nasp, Noc2, Nopp140, Nph, Rad23, REG, Rnp4F, rswl, S6kII, S6KL, Scr, Smug, sqd, Srp54, Targ2,
TBPH, tna, Ythdc1

Genes annotated directly: located in, IEA (60):
- Arp6 (Actin-related protein 6)
- Brms1 (BRMS1 transcriptional repressor)
- CG10466 (uncharacterized protein)
- CG11454 (uncharacterized protein)
- CG13185 (uncharacterized protein)
- CG14220 (uncharacterized protein)
- CG14860 (uncharacterized protein)
- CG15160 (uncharacterized protein)
- CG1703 (uncharacterized protein)
- CG31368 (uncharacterized protein)
- CG4622 (uncharacterized protein)
- CG5033 (uncharacterized protein)
- CG6724 (uncharacterized protein)
- CG7457 (uncharacterized protein)
- CG7728 (uncharacterized protein)
- ctrip (circadian trip)
- Dbp80 (Dead box protein 80)
- Dg (Dystroglycan)
- Dis3 (Dis3)
- e(y)2 (enhancer of yellow 2)
- e(y)2b (enhancer of yellow 2b)
- Fen1 (Flap endonuclease 1)
- fs(1)Ya (female sterile (1) Young arrest)
- Gas41 (Gas41)
- JMJD5 (Jumonji domain containing 5)
- JMJD6 (Jumonji domain containing 6)
- Lam (Lamin)
- Larp7 (La related protein 7)
- MAN1 (MAN1)
- MBD-like (Methyl-CpG binding domain protein-like)
- Moe (Moesin)
- Nup50 (Nucleoporin 50kD)
- Nup93-1 (Nucleoporin 93kD-1)
- Nup98-96 (Nucleoporin 98-96kD)
- Ote (Otefin)
- ovo (ovo)
- Parp1 (Poly-(ADP-ribose) polymerase 1)
- Polr2A (RNA polymerase II subunit A)
- Polr2H (RNA polymerase II, I and III subunit H)
- Polr2K (RNA polymerase II, I and III subunit K)
- Polr3F (RNA polymerase III subunit F)
- Prp19 (Pre-RNA processing factor 19)
- Prp6 (pre-mRNA processing factor 6)
- Rad60 (Rad60)
- RagC-D (Ras-related GTP binding C/D)
- RecQ5 (RecQ5 helicase)
- Rtca (RNA 3'-terminal phosphate cyclase)
- Rtf1 (Rtf1)
- SF1 (Splicing factor 1)
- Sgf11 (SAGA associated factor 11kDa)
- Sirt2 (Sirtuin 2)
- snRNP-U1-70K (small ribonucleoprotein particle U1 subunit 70K)
- Spf45 (Spf45)
- Su(var)205 (Suppressor of variegation 205)
- Tdg (Thymine DNA glycosylase)
- TfIIA-L (Transcription factor IIA L)
- Trmt112 (tRNA methyltransferase subunit 11-2)
- wrd (well-rounded)
- xmas (xmas)
- yem (yemanuclein)

Genes annotated directly: located in, ISS (21):
CG5062, hrg, CG7974, CG13516, AlkB, CG30022, Tpr2, CG8312, CG12259, CG10347, CG30183, CG4553, CG15432, CG11839, CG4896, CG17059, CG46301, CG9346, CG8060, CG9636, CG11788

Further genes annotated to more specific terms (284):
CG18766, Taf6, Ssl1, atms, CG7239, CG6244, jing, CG9899, Jarid2, btz, dpa, CG3909, Myc, Zpr1, CG34125, CG12674, upSET, Tbp, Brd8, snRNA:U2:34ABc, Su(z)12, FLASH, x16, scaRNA:MeU1b-A234, lark,
Fib, scaRNA:MeU2-G25, CG14805, gus, scaRNA:PsiU2-38.40.42, tbrd-2, Taf4, tra, srl, wge, scaRNA:MeU5-U42, scaRNA:PsiU2-35.45, mia, Ncoa6, pont, Trf2, Tfb4, HnRNP-K, simj, Tfb1, CG10931, eIF4E1, TfIIEalpha, EloC, dom,
CG18428, scaRNA:MeU2-C41, Taf12L, Spf30, nht, CG40228, Rsf1, hyx, mus302, Nelf-A, Elp4, MRG15, snRNA:U7, Tgs1, E(z), Chd3, Taf10, SC35, Gem3, CG6220, CG11560, B52, mute, Sf3a1, Art4,
ebi, Lsm11, ear, Ptip, TP53INP, FRG1, TfIIEbeta, CycT, Ice1, CycK, CG12605, htk, CG4452, Sld5, PolA2, CG44774, BOD1, CG10887, Rbp1, Snup, Psf1, Prp40, Taf3, su(w[a]), CG3815,
Taf5, Cdc5, snRNA:U2:38ABb, sug, Taf7, CycH, snRNA:U2:38ABa, HDAC3, corto, Mnn1, nbs, scaRNA:PsiU2-55, Rbbp5, LS2, DMAP1, CG1575, dock, Taf9, Psf3, RYBP, nsr, CoRest, spt4, MrgBP, CG31917,
CG3927, CG6700, crn, Polr2I, Lpt, CG17266, Su(Tpl), DIP1, Cdk12, tbrd-1, Sbf, CDK2AP1, Polr2L, CG8229, mod, Mat1, Hel25E, Sin3A, Cfp1, Taf8, Hcf, Utx, Pa1, Orc3, esc,
NELF-B, Polr2J, bru1, CG10909, Taf13, Wdr82, Sap30, CG17440, SF2, CG14252, Prim1, SmB, Prp18, Mcm6, scaRNA:MeU5-C46, Polr2E, Rbp1-like, ssp, Lsm10, Taf2, ZAP3, tplus3a, TfIIFbeta, escl, CG10151,
CG7379, Tdrd3, Smn, lok, Pcl, qkr58E-3, scaRNA:PsiU6-40, crm, elav, can, Taf11, NiPp1, Polr2M, Ice2, PolA1, HDAC11, Psf2, Cdc45, trr, TH1, Mcm3, Mcm5, Polr2C, net, EloB,
snRNA:U2:14B, ash2, mam, Clamp, rig, Nelf-E, Sf3b1, HDAC4, Prp5, Bap55, Taf12, Dpy-30L1, Set1, CG14005, rept, mxc, thoc7, scaRNA:MeU4-A65, Ars2, TfIIA-S-2, maca, Mcm2, scaRNA:MeU2-48, CG12885, CG33695,
Polr2D, CG16779, trx, CG3515, Mcm7, Atu, Srp54k, wds, YL-1, CG14230, Dpy-30L2, snRNA:U2:34ABb, Ctr9, Mi-2, lncRNA:Hsromega, CG31211, Smu1, Slu7, Dlip3, lilli, Spt6, CG4021, Xpd, CG10948, BigH1,
Ns3, TfIIA-S, hay, Prim2, Caf1-55, snRNA:U2:34ABa, Rcd5, mrn, dre4, Polr2G, Taf10b, moon, CG3347, Cdk9, Kdm5, Spt5, ncm, Ssrp, scaRNA:MeU5-G38, Trf, Tfb5, TfIIFalpha, scaRNA:MeU2-C28, Sym, scaRNA:PsiU5-44,
vers, Polr2B, WDR79, sa, scaRNA:PsiU1-6, tplus3b, EloA, Polr2F, Saf6

GO term: nucleoplasm
That part of the nuclear content other than the chromosomes or the nucleolus.
Identifier: GO:0005654
Parent terms: is a cellular anatomical structure; part of nuclear lumen
Child terms with annotated genes: histone deacetylase complex (41); nuclear pre-replicative complex (2); transcription elongation factor complex (41); nuclear body (130); DNA replication preinitiation complex (12); histone methyltransferase complex (41); nuclear DNA-directed RNA polymerase complex (74)
